Set: chaeta development (GO:0022416)
Species: Drosophila melanogaster
Database: FlyEnrichr library GO Biological Process 2018
Set type: genes annotated to a Gene Ontology biological process

Genes (84):
Abi, Abp1, ac, al, Amun, Arp3, Arpc1, ase, Atx2, B-H1, B-H2, bchs, Bx, C15, capt, Cdk8, CG11893, CG14204, CG2604, CG2767, CG32301, CG7755, Chi, chm, ck,
CkIIalpha, CtBP, ctp, CycC, Cyfip, da, dally, Dark, Diap1, Diap2, Delta, Dref, Dronc, ebi, emc, f, Fkbp14, fry, Hem, holn1, Hs3st-B, Hs6st, hyx, IKKepsilon, jagn,
jv, kto, mam, msi, N, NAT1, nvy, pad, pnr, Ppcs, pwn, pyd, Rab11, rn, RpL13A, sc, sca, Sec15, SelR, sens, sgg, skd, sn, Sox15, spn-F,
Stim, Ten-m, trc, tup, twf, unk, ush, vri, WASp
